# Intercellular Adhesion Molecule-1

Organism: Homo sapiens
Source: Harmonizome dataset dbGAP Gene-Trait Associations
Set type: trait
Association: gene-trait associations curated from genetic association studies
Measurement: genetic association by data aggregation from genome-wide association and other genetic association studies

disease cluster belonging to disease group other (Genetic Association Database)

Genes (12):
- ICAM1 (intercellular adhesion molecule 1)
- ABO (ABO, alpha 1-3-N-acetylgalactosaminyltransferase and alpha 1-3-galactosyltransferase)
- ICAM4 (intercellular adhesion molecule 4 (Landsteiner-Wiener blood group))
- MAST4 (microtubule associated serine/threonine kinase family member 4)
- ANKRD22 (ankyrin repeat domain 22)
- C9orf72 (C9orf72-SMCR8 complex subunit)
- CSMD1 (CUB and Sushi multiple domains 1)
- CNTN6 (contactin 6)
- STAMBPL1 (STAM binding protein like 1)
- MSH3 (mutS homolog 3)
- MTRNR2L2 (MT-RNR2 like 2 (pseudogene))
- ZIC5 (Zic family zinc finger 5)
